GO term: mitochondrial L-ornithine transmembrane transport
Species: Danio rerio
Database: Gene Ontology annotations
Description: The process in which L-ornithine is transported across a mitochondrial membrane, into or out of the mitochondrion.
Identifier: GO:1990575
Parent terms: is a L-ornithine transmembrane transport; is a mitochondrial transmembrane transport
Aspect: biological process
Evidence codes: IBA biological aspect of ancestor; IEA electronic annotation

Genes annotated directly (2):
- slc25a29 (solute carrier family 25 member 29): involved in, IEA
- slc25a15b (solute carrier family 25 member 15b): involved in, IBA
